# ZNF324B (zinc finger protein 324B)

Organism: Homo sapiens
Source: ChEA3 tissue library, innate immunity
Content: genes co-expressed with the factor in samples of this tissue

Co-expressed genes (300):
RP11-1415C14.3, PAX4, ATP13A5, DND1, PRH1, RPSAP8, RP11-546B8.5, SFXN4, FMO6P, NPM1P23, RP11-5P18.1, WDR4, MUS81, RPS15AP10, RPL3P8, RPL9P30, AL161905.1, RP1-140J1.4, RP11-941H19.1, PIGW, YARS2, PDC, RPL7P26, ZNF79, LEAP2,
RCL1, NOA1, RP11-20O24.1, TAF11, RP11-298A10.1, WDR89, RP11-397E7.1, ZC3HAV1L, HMGB3P20, AC007881.4, RPS4XP7, NOL6, RP11-77K12.7, COG2, AC005086.3, AC097523.1, AC006946.12, CRYZP1, RP11-114F3.5, TMOD4, C19orf48P, ZNF304, IGHV1OR15-1, RP11-294C11.4, PIGU,
RP11-20O24.4, CDK4P1, RP11-10K17.3, RPL7AP8, RP11-8P13.1, RP11-177A2.5, RP11-631M21.7, RPSAP43, RP11-114G11.3, NDUFA3P1, NDUFAF4P4, KB-1205A7.1, GREP1, UPK3BP1, ALG1L3P, ZSCAN4, RP11-972P1.8, RP1-131F15.2, RP11-795A2.3, AIFM1P1, CTC-457E21.4, RP11-293B20.2, GPR52, RP11-795A2.2, AC004941.5,
RP5-1106H14.1, MYRFL, TERF1P5, AC068724.1, CH507-152C13.4, FAM170A, ZNF689, MYBPC1, RP4-800O15.3, MRPS27, RP11-176H8.3, SFTPA2, AC066692.3, AC008264.4, TRIM27, RPL18P10, H4C10P, SLC25A15P5, RP3-405J10.5, RP11-39E3.4, ZNF749, MRPL30P1, RP11-382B18.3, MAGEA9B, RP11-330C7.3,
RPL7P25, GGACT, TRMT2B, RP11-435P24.2, OVCA2, LRIT2, LRRC14B, RP11-756P10.3, RP4-612C19.2, CTD-2017C7.3, IGLV1-47, ZNF586, CTU2, RHOQP1, DUXA, PDCD5P2, RP11-578F21.1, RP11-544A12.5, TRGV3, AC068522.4, CTB-102L5.4, POLR3E, RP11-157F20.1, GTF3C2, KCNK12,
CHST14, DDX54, IGKV3-15, RP11-220D10.1, RPS27P23, HMGB3P22, RP11-49K24.5, YWHAEP7, TMEM256P2, RP11-280O24.3, KRT8P3, IGHV3-11, KTI12, PMS2P9, TAS2R43, RP11-403I13.10, GAPDHP62, DUX4L16, AC141272.1, HNRNPA1P64, RP11-42D20.1, AC008746.5, RP11-777F6.3, RP5-892G5.2, RPL31P52,
POM121L6P, HPR, DDX53, RP11-173E2.1, DQX1, FAM32BP, RP11-263C24.3, NDUFB4P8, CYP4F62P, ZNF29P, TRAV18, HLA-Z, RP11-322D14.1, AC010086.1, RP11-562A8.1, RP11-124L9.1, OR52M1, RP11-526K21.2, OR2X1P, OR4K17, HMGN2P30, MTCO2P3, OR5D14, OR1S1, CTD-2195M18.2,
RPS27P22, CTD-3233P19.7, NDUFA5P3, RPS26P31, AC009945.4, RP11-760D2.12, RP11-70K10.2, ZNF705B, SLC25A15P3, EVX1, RNF138P1, NACAP7, AC016694.2, POM121L14P, CYMP, RPS20P14, RP11-775L16.1, RP11-883G10.1, C10orf71, TAS1R3, GTF2IP6, C6orf58, CIAPIN1P, ADSL, RP11-106D4.3,
CIMIP2C, CLK3P2, RP11-430H12.2, TARBP2, RP5-827C21.1, TMPRSS7, HMGB1P45, ZDHHC20P4, EXTL1, RP13-258O15.1, KRTAP5-4, ANKRD20A4P, FMR1NB, UPF3AP3, OR7E97P, TMEM101, HOXA4, DPY19L1P2, AC019181.3, SLC36A3, CCNF, RP11-23J9.7, DMBT1, MMP20, USP39,
RP11-344P13.3, HSPA8P14, MARS2, C20orf204, RP11-361M10.3, RP11-151F5.2, IGLJ3, COQ10A, B3GALNT1P1, HNRNPA1P22, RP11-723O4.3, GTF2IP2, IGHV3-48, CHRNG, GRHPR, CYP4F60P, HARBI1, RP11-792A8.3, WDR77, PPIAP33, FDPSP6, AC002310.17, GAPDHP68, AL513412.1, RP11-259P15.1,
SPDYE10, POU5F1P4, RP11-436H11.1, CPNE5, RP3-415N12.1, OXSM, DGCR8, CTA-351J1.1, RNF113A, OFD1P17, AC009961.2, NFE2L3P1, MRPS18B, CAPN13, RP11-23J18.1, FOXS1, SNAP47, POLR1B, RP11-364L4.1, RP11-467L13.4, AL355480.4, NKPD1, POLR3H, RPL8P2, FASTKD2,
SERPINA2, RP1-27O5.3, RPL23AP77, COX20P2, RP11-423H2.1, FANCM, SPINK2, MPV17L2, AMD1P3, RP11-96L14.7, GALT, FRMD8P1, IGHV4-31, UBE3D, CC2D2B, RP11-532F6.2, ACTG1P16, OCLM, GLI1, CCDC74BP1, ZNF816, ZNF658B, RPL17P22, ATP8A2P3, PRDM9
